periventricular stratum of Hb
Mus musculus, Enrichr library Allen Brain Atlas

Set type: genes expressed above or below the brain average in a brain structure
Resource: http://www.brain-map.org/

Up-regulated or higher (301):
1700024G13Rik, Aass, Abca13, Abca4, Ace, Adgrf4, Agxt2, Ahnak, Aifm3, Ak7, Akna, Akr7a5, Aldh2, Amigo2, Ankrd44, Ano1, Arpc4, Atp11a, Avpr1a, Axin2, Bbx, Bcar3, Bcl2a1a, Btbd9, C11ORF70,
C16ORF52, C1ORF189, C20ORF96, C2cd4c, C9ORF117, C9ORF64, Ca9, Cacfd1, Cacna2d4, Cacnb3, Capsl, Ccdc13, Ccl17, Ccl25, Cd38, Cd63, Cd9, Cdc14a, Cdh5, Cdhr4, Cemip2, Cfap65, Chrna3, Chrnb3, Chst10,
Chst2, Cidea, Cldn2, CLEC18B, Clec4d, Clec4g, Clec7a, Cltrn, Cnmd, Cnnm2, Cnst, Col8a1, Cox18, Cpt1a, Cpxm1, Csrp2, Ctdsp1, Ctnnbip1, Ctrl, Ctsc, Cubn, Cyp7b1, Dab2, Dcst1, Dennd2b,
Dnai3, Dnai4, Dnajb13, Dnajc3, Dnali1, Dnase1, Dok2, Drc11, Dsg3, Dsp, Dync2li1, Dynlt4, Eapp, Edn1, Eef2kmt, Efhc1, Efna4, Efs, Egf, Elfn1, Elovl7, Elp1, Enkur, Eno4, Epas1,
Epha7, Ermap, Fads2, Fam149a, Fam161a, Fancc, Frem1, Fut7, Fzd10, Fzd7, Gata1, Gata5, Gdpd5, Ggn, Gjb3, Gng5, Gpr139, Gpr151, Gpr4, Grik4, Grin2d, Gtsf1, Haus1, Hc, Hephl1,
Hgd, Hipk1, Hjv, Hnrnph3, Hpdl, Htatsf1, Htr4, Id1, Igfbp7, Igsf5, Il36a, Inhbe, Inmt, Insl6, Ints3, Iqub, Irx1, Irx2, Isg20, Itch, Itgb2, Itgb5, Itln1, Kcng2, Kcnmb1,
Kctd8, KIAA0391, Kiss1r, Klhdc8b, Klk14, Klrb1, Kremen1, Lama5, Lamc3, Lefty2, Lhfpl2, Limd1, Lman1l, Lratd2, Lrp6, Lrp8, Lrrc18, Lrrc3b, Lrrc46, Lrrtm4, Man2b2, Map3k6, Mcub, Mettl27, Mitf,
Mlf1, Mmp14, Mmut, Mr1, Mrm2, Ms4a7, Ms4a8a, Msx1, Musk, Mylk3, Myo7a, Nedd9, Nek7, Nfatc3, Nfkb2, Notch3, Noxo1, Npm3, Nptx2, Nsa2, Nt5c2, Ntf3, Ntsr2, Ooep, Oprm1,
OR13C8, Id3, Osm, Otx2, Padi4, Parp4, Patz1, Pbxip1, Pcgf6, Pcolce, Pgpep1l, Pip5k1b, Pkd1l1, Plekhb1, Pltp, Postn, Pou4f1, Ppil6, Prelp, Prkar2a, Prkcq, Prlr, Ptger1, Ptpdc1, Pus10,
Pygm, Rassf9, Rest, Rgs5, Rhbdd1, Rin3, RNASET2, Rnf114, Rspo3, Ryr3, Samd11, Scgn, Scrn1, Scube3, Sema3d, Serpinf2, Serpinh1, Serpini2, Shisal1, Slc24a5, Slc26a1, Slc31a1, Slc35e3, Slc7a11, Smad5,
Smchd1, Smpdl3a, Sorbs3, Sox17, Spata18, Spen, Spink8, Ss18, Stc2, Steap1, Sulf1, Sult6b1, Tac2, Tacr1, Tacr2, Tbpl2, Tdo2, Tdrd1, Tekt1, Tekt4, Tgfb2, Ticam1, Tmem131l, Tmem176b, Tmem212,
Tmem237, Tmem72, Tmem87b, Tnfaip8, Trim36, Trp53, Tslp, Ttc16, Ttll8, Ttll9, Ubxn1, Ubxn10, Ugt2a2, UGT2B7, Vav2, Vim, Wdfy1, Wfdc1, Wfikkn2, Wt1, Zfp354b, Zfp64, Zkscan5, Zmym4, Znrf4,
Zpbp

Down-regulated or lower (300):
St8sia5 Lrrtm3 Gtf2h2 Fbrs Pfkfb3 Mrm1 Metrnl Mettl6 Acsbg1 Usp26 Ecm1 Nme1 C1ORF177 Pak1 Meis2 Rmnd1 Arhgef9 Usp10 Gna15 Fam199x Pam16 Nqo2 Slc32a1 Znhit1 Pax8
Csf3 Slc20a1 Lynx1 Foxb1 Stxbp1 Ncoa7 Dync1i1 Slc27a4 Rps13 Agtr1a Dhcr7 Efhd2 Cmtm4 Pdcd11 Pde4a Shisa5 Prss56 Cd1d1 Arhgef12 Tnfrsf12a Camsap1 Gabra3 Dnajb4 Dennd2c Fbxo2
Phyhipl Hes6 Nsun5 Ptpn22 Vps72 Chrm2 Rfk Elavl2 Ctnnd2 Hnf1b Rarres1 Adcy3 Lcmt1 Tgm5 Nfs1 Ccpg1 Adm Nudt15 Gas1 Twf1 Hapln4 Pex5 Lamb3 Zfp750 Ncam1
LOC100505478 Guca2b Snu13 Bag2 Grm4 Saa1 Trpm2 Vamp1 Gtf3c6 C3ORF62 Scn1a C20ORF27 Tbl3 Tead2 Sacm1l Kcnv2 Prph Htra1 Entpd6 Rph3a Dok5 Dpf2 Zfp128 Ndufa6 Styk1
Mapk11 Fgf9 Hrh1 Tspan17 Habp4 Tmem11 Mefv Iqsec3 Aplf Lsm2 Mrpl45 Gne Grm8 Ctf1 Tle6 Crem Npffr2 Sh3bp5l Cdc42ep3 Lrp3 Eid3 Myh14 Pcdhb12 Slc36a1 ZNF184
Hs3st3a1 Pnkd Kif2c Plk1 Entpd3 Dlx5 Atp2a3 Etv3 Kdm5d Rbp7 Tubb4a Kcna1 Rax Prmt1 Phtf1 ZNF397 Capn3 Galnt11 Rabep2 C7ORF62 Tgfbr3 Bud23 Nudt9 Ar Prkca
Sbsn Coq5 C6ORF203 Foxd3 Foxd2 Hsf4 Sgpp2 Wdr18 Sun2 Myo1c Kcnt1 Mtf1 Crhr1 Pxn Eaf2 Stat5a Zfp276 Cep350 Slc3a1 Tmem125 Isg15 Sftpd Gjd2 C9ORF16 Ripply3
Cckar Nfe2l3 Smarcc1 Oxtr Wnt1 Stac2 Lrrc49 Tmem143 Tnnt3 Opa1 Dele1 Dvl2 C1ORF116 Nmur1 Timm8a1 Wdr62 Siglecg Pvalb Cckbr Clip4 Gem Il20 Snrpb2 Tmem59l Atpaf1
Gap43 Srgap2 Tex10 Guk1 Disp2 Rab7b Mrps18b Cdyl2 Pnck Paqr4 Cndp2 Glrb Soat2 Insyn2a Cops8 Asgr1 Ntm Omg Scamp3 Tmem128 Ikbkb Slc6a1 Cybrd1 Rab30 Dmac2
Wdr70 Sele Ttl Magel2 Adgrl2 Dnm3 Trnau1ap Erbb2 Junb Pllp Stc1 Dgkk Rc3h1 Cd302 Gfi1b Pxk Areg Jmy Mapk9 Kifc1 Akap3 Bid Sema4f Rusc1 Fgf12
Asb17 Ddx27 Gnb5 Usp32 CYP4F8 AMELY C5ORF22 Sv2c Sars1 Dlx1 Kin Mdga2 Pik3c2b Nol8 Lsm4 Pip Acbd6 Bmper Sorcs1 Atp8a2 Osbpl6 Naa10 C16ORF92 Il17rd Gad2
Kcne5 Ubl4a Ntsr1 Atp2b4 Rnd1 Moap1 Txnl4a Tmem14a Dexi Prrg2 Trim50 Ttc39b Nap1l2 Mogs Hoxc11 Haus8 Gdf7 Vwa5b2 C1ql4 Larp4b Nmrk1 Lypd6b Cit Coro6 Bnip3
